Organism: Homo sapiens
Source: DSigDB
Evidence: Therapeutic Target Database

Drug s (4):
- PIK3CG (phosphatidylinositol-4,5-bisphosphate 3-kinase catalytic subunit gamma)
- SLC5A2 (solute carrier family 5 member 2)
- IL6ST (interleukin 6 cytokine family signal transducer)
- IL6R (interleukin 6 receptor)

Compound: UNII-P8DD8KX4O4
